# Ilf2 (interleukin enhancer binding factor 2)

Organism: Mus musculus
Source: TFLink, small- and large-scale evidence

Targets (1):
- Acrv1 (acrosomal vesicle protein 1)
